Organism: Homo sapiens
Source: Harmonizome dataset GO Biological Process Annotations 2015
Set type: biological process

Genes (14):
AKAP6 ATP2B4 CHP1 CHP2 CIB1 CMYA5 IGF1 LMCD1 NFAT5 PRNP RCAN1 RCAN2 RCAN3 SLC9A1

Gene list: regulation of calcineurin-nfat signaling cascade
Any process that modulates the frequency, rate or extent of the calcineurin-NFAT signaling cascade. (Gene Ontology, GO_0070884)
Link: http://amigo.geneontology.org/amigo/term/GO:0070884
